GO term: structural constituent of postsynaptic specialization
Species: Mus musculus
Database: Gene Ontology annotations
Description: The action of a molecule that contributes to the structural integrity of a postsynaptic specialization.
Identifier: GO:0098879
Parent terms: is a structural constituent of postsynapse
Child terms with annotated genes: structural constituent of postsynaptic density (13)
Aspect: molecular function
Evidence codes: IDA direct assay; IMP mutant phenotype; ISO sequence orthology

Genes annotated directly (3):
- Git1 (GIT ArfGAP 1): enables, ISO
- Magi2 (membrane associated guanylate kinase, WW and PDZ domain containing 2): enables, ISO
- Rapsn (receptor-associated protein of the synapse): enables, IDA (occurs in neuromuscular junction) PMID:27839998; IMP (occurs in neuromuscular junction) PMID:27839998

Further genes annotated to more specific terms (12):
- Ctnnd2 (catenin delta 2)
- Dlg1 (discs large MAGUK scaffold protein 1)
- Dlg2 (discs large MAGUK scaffold protein 2)
- Dlg3 (discs large MAGUK scaffold protein 3)
- Dlg4 (discs large MAGUK scaffold protein 4)
- Dlgap1 (DLG associated protein 1)
- Mpp2 (membrane protein, palmitoylated 2 (MAGUK p55 subfamily member 2))
- Ppfia2 (protein tyrosine phosphatase, receptor type, f polypeptide (PTPRF), interacting protein (liprin), alpha 2)
- Shank1 (SH3 and multiple ankyrin repeat domains 1)
- Shank2 (SH3 and multiple ankyrin repeat domains 2)
- Shank3 (SH3 and multiple ankyrin repeat domains 3)
- Tanc2 (tetratricopeptide repeat, ankyrin repeat and coiled-coil containing 2)
